# negative regulation of actin filament depolymerization

Organism: Homo sapiens
Source: miEAA, miRPathDB GO Biological process mature

microRNAs (2):
hsa-miR-331-3p, hsa-miR-145-5p
